# spastic ataxia

Organism: Homo sapiens
Source: Alliance of Genome Resources disease annotations
Evidence codes: IAGP association of genotype and phenotype

A hereditary ataxia that is characterized by early onset of cerebellar ataxia, pyramidal tract signs and peripheral neuropathy.

Associated genes (4):
- CHP1 (calcineurin like EF-hand protein 1): implicated, IAGP
- AFG3L2 (AFG3 like matrix AAA peptidase subunit 2): implicated, IAGP PMID:22022284
- TUBA4A (tubulin alpha 4a): implicated, IAGP
- COQ4 (coenzyme Q4): implicated, IAGP

Further genes annotated to more specific terms (7):
- MTPAP (mitochondrial poly(A) polymerase)
- ANKFY1 (ankyrin repeat and FYVE domain containing 1)
- SACS (sacsin molecular chaperone)
- NKX6-2 (NK6 homeobox 2)
- MARS2 (methionyl-tRNA synthetase 2, mitochondrial)
- KIF1C (kinesin family member 1C)
- VAMP1 (vesicle associated membrane protein 1)

Identifier: DOID:0050952
Parent terms: is a hereditary ataxia; is a intellectual disability; is a optic atrophy; is a Spinocerebellar Ataxias; is a Muscle Spasticity
Child terms with annotated genes: spastic ataxia 1 (1); spastic ataxia 2 (1); spastic ataxia 3 (1); spastic ataxia 4 (1); spastic ataxia 5 (1); Charlevoix-Saguenay spastic ataxia (2); spastic ataxia 8 (1)
